Gene list: H3K79me2_myotube_hg19_1 (part 2 of 2)
Species: Homo sapiens
Database: Harmonizome dataset ENCODE Histone Modification Site Profiles
Set type: histone modification site profile
Association: gene-histone modification site profile associations by modification of histone near gene in cell line
Measurement: histone DNA-binding by ChIP-seq

Genes, continued:
FAM76B, CHMP5, PLOD3, RPPH1, PCDHGA5, PSMB6, CREB3L4, FIBP, GFUS, ARL4D, CEP120, MSMO1, MIR629, SFI1, CDK5RAP1, TMOD2, MRPL46, UBE2L6, TMEM182, TMEM132A, DYRK1B, SAT2, SYNJ2BP, ZC3H14, B9D2,
ZNF552, ST3GAL4, OXNAD1, THAP5, FECH, CD24, MAP1S, NLRP10, TMED9, MIR1282, C12orf57, BTF3, PRECSIT, BCAS2, DDX50, CYP2U1, POLR1H, TMSB10, MED23, INKA2, MIR4439, EXO1, MED12, ZDHHC1, HNRNPL,
STAC3, NRBP2, RMRP, ENDOV, TXN2, NSDHL, IFIT3, ATPSCKMT, DDAH2, ADIPOR1, LYSMD2, CPNE2, LOC100294362, MIR762, SGSM2, MT1X, NEGR1, DOLPP1, SNORA24, H2AC7, TRIM25, SKAP2, KDELR3, KCNK6, PYCR3,
METTL26, SEPTIN7P2, SLC45A2, CAMK1D, JUN, CYCSP52, GJC2, OXCT1, CTR9, LOC652276, RPL31, DNAJB9, SPHK2, CARD8-AS1, STYXL1, ASH2L, ZNF181, PBDC1, TICAM1, DNAJC9-AS1, STK32B, RANBP9, PROSER3, BCS1L, WDSUB1,
PKN2, ZC3HAV1L, ASB16-AS1, SNX32, CEP250, DHX40, CETN2, RIN1, IRGQ, PSTK, SNORD28, ZNF518A, BCL7C, MED16, COQ10A, KCNE4, ZNF543, ACTR8, RAMAC, FIRRM, LOC642361, ATIC, ANKS6, GPNMB, ABCC3,
RPSA, PCDHGB4, PKMYT1, AFG1L, CTSA, RPF2, ZNF248, CISD3, CSTF2T, PABIR2, MTCP1, C11ORF48, ZNF768, LOC440434, GMEB2, TUG1, RTCA, PSMC2, SCPEP1, BSCL2, TCEAL3, GOLPH3L, SNORA23, ALDH7A1, PTMS,
RHOT2, MAMDC4, SRY, COIL, RAD51C, CPSF4, YAF2, ARF5, TSEN54, NUBP2, NR1H3, CIAO2B, LOC100129518, MRPL21, RBM41, DOT1L, H2BC5, RAD51D, LOC389247, TYW1B, SNORD58A, U2AF1L4, COA7, LOC155060, CHKB-CPT1B,
ACY1, CHST11, GDF15, RPL8, HERC2, CXCL3, RAD51B, EP400P1, ELMOD3, QNG1, PARP16, GDE1, POLR1D, SMPD2, TRNT1, SCRN2, NADSYN1, EAPP, HOMEZ, RPS6, HCCS, USP27X, PLGRKT, TMEM267, ZNF557,
SETD3, TROAP, SYNPO2L, HACE1, ZNF615, ITGB2, ZNF142, E2F2, PDP2, TTC9C, NUP107, FAM227B, ALG12, PSRC1, HELLS, AKT1S1, SNORD35A, BORCS6, BCCIP, C1orf50, RCBTB2, STX10, SEPTIN5, COQ7, HNRNPA1L2,
NXNL2, MGAT2, ZNF235, DRG2, UCK1, SNORD38A, FOXO4, HEXB, ATXN7L3, IPMK, DEDD2, CRACR2A, CCDC28A, ODAD3, DRAM1, RHOF, TACO1, RPS23, ARHGEF18, LOC100630923, UFSP2, SWI5, DELE1, ZNF500, SPACA6,
BAZ1A, PLA2G6, GAPDH, MIR4757, ACADVL, HNMT, SCRN1, UQCR10, ZNF527, SYNGR2, LOC339803, POLR3G, IFTAP, ITGAE, CARMIL1, ADAMTS13, OSTM1, SLC38A7, VPS13D, MIR483, MIR128-2, EPHB4, RPL17-C18orf32, IL11RA, SPATC1L,
KTI12, RBM19, GSAP, THBS2, MLYCD, SMC2, PARP2, ACSF2, IGSF8, CABIN1, LMOD1, SNORA71C, LANCL1, DDX28, TERF2IP, KLF4, ANKRD49, LOH12CR2, MIR550B1, NPEPPS, SUMO1P3, EXO5, ATG2A, INTS4, MPHOSPH9,
ZNF471, NDUFB3, RPL13AP5, DKK1, UAP1L1, PTPA, POLR3A, CHKB, DDX27, GMIP, ALYREF, MEAF6, TFPT, VAMP1, CCL20, SNORD59B, ARHGAP35, BET1L, PIGQ, AP1S1, IFIT1, TMEM97, EIF4G2, HSPH1, TP53BP1,
MTRR, SLC9A6, PCDHGA9, CHAC1, RPS5, MIR3155A, GLRB, NUFIP1, ARHGAP32, PAQR4, PLEKHM1P1, SLC38A4, ABHD14A-ACY1, UQCC3, MIR93, SLC7A2, DUSP3, WIPF2, SNORD25, MMP11, ATP5F1C, BAX, C18ORF21, APBB3, ECI1,
LZTR1, SIRT5, RPL36A, PRPF31, MAPDA, UST, SNORD41, CCNE2, WIPF3, SNRNP48, THAP10, WDR90, TMEM70, GPHRA, ZSCAN23, P4HB, MRPL17, CLN3, HSPB6, ZNF398, DANCR, ALG1, RCE1, CENPS, BCAP31,
COPE, EHBP1L1, SMIM11, PNISR, TNFAIP2, UBB, B4GALT3, PCDHGA12, WDCP, ZNF442, FBLN1, TTC4, FRMD5, HEATR5B, AMACR, PDCD2, CDC7, CSAD, TRIM63, ZNF425, LAMTOR4, FAM234B, CHST10, FBXL9P, TMEM209,
HDAC8, TEN1-CDK3, PRMT9, SCYL1, POLR2A, MAPK9, ARPIN-AP3S2, CCZ1B, FZD2, METTL2B, CCT4, ATP8B2, ZBTB4, MIR3925, DRC8, POGLUT1, HTRA2, SIX2, CCDC140, CAMTA2, APBA3, DUSP16, HSPA1L, FTH1, ZNF37BP,
PGM2, LACTB, ZNF229, HIP1, PCDHGC4, CENPH, SLC27A4, PIGO, MTFR1, GPX4, BORCS7, RPL26, HEYL, TBL3, MIR26B, EIF1AY, PTCD2, TXNRD3, SP110, INTS8, UQCRC1, FSIP1, DSP, TSC22D4, MTX3,
SNORD100, PDCD5, YARS1, SLC35A3, TPGS1, POLE4, DPP3, CENPE, ZNF365, MAZ, SMC6, SSR4, CSPG4, MZT2B, VMA12, ZNF222, RAB4B, SNORD5, ZNF761, NOTCH3, ZNF844, NLE1, CCDC66, PXMP4, ZNF771,
ZNF77, MIR4536-1, CARS2, SH3BGR, PHLPP2, DNAL4, NFKBIA, CHTF18, RPS6KA4, HOXA2, PPP5C, MTIF2, MAGED1, NUP133, RPS8, PIBF1, MXD1, OSGEP, NFKBIZ, C8orf82, RRAGA, FAM156A, MIR195, DDX52, RPS25,
MRPS21, HACL2, SERPINB12, MCM6, TPCN1, ECSIT, ARPC1B, MIR4646, MIR877, ANAPC16, RNF20, ZNF528, MAGOHB, MIRLET7E, PRPF4, FAM220A, COL1A1, RUVBL2, SLC25A39, CRTC1, ANKRA2, TPMT, MIR1248, LCMT2, ZNF747,
GET3, DHRS4, GOLGA8A, APOBEC3C, SNORD58C, POLR1G, IFRD2, ZNF85, LIMK2, NOL11, SPC24, NDC80, FBXO9, ZFAND4, SNRPD2, DDRGK1, TMEM237, CORO1B, SRM, DYNC2I2, DDA1, LIN54, TMEM44, CHCHD1, UBE2S,
EOLA1, DPRXP4, CNPY4, ZNF480, AP5S1, C20orf96, MAN2A2, LYAR, IGFBP2, LOC645513, TUBGCP3, TYW1, RPL7L1, TMEM120B, RFC5, BDH2, PRKAG3, TIMM17A, CHRD, ZNF17, RRP12, NDOR1, PLAGL2, DGKA, ZNF655,
ERVK13-1, WDR74, MIR1229, ANKRD33B, ACOT13, MLX, THADA, RPS26, ZNF619, ERI2, ZNF503-AS2, DTWD1, RPL18A, ZNF230, SLC44A2, DYNLL1, INHBE, RACK1, OLFML2A, FKBPL, SBNO1, SHD, RFX5, KIAA0753, ISY1,
PTPRU, KIF20A, TAF6, EFCAB14, ZNF785, NUPR1, ARHGAP11A, POLR3K, POLR2J4, VIPAS39, FRG1BP, KPNA2, MAP9, ZNF701, RPS14, CAD, SUDS3, TMEM216, ZNF837, XAB2, MYH7B, PUS7L, KDSR, SNORD54, CCDC7,
MCOLN1, BEX3, SNORD65, VAMP2, EEF1A1, SNORD42A, ZNF419, CENPI, TEKT4P2, CEP135, ZNF445, SNORD31, KLHDC1, LOC100506083, ZDHHC18, SPAG16, ODR4, DMAP1, PIGA, RHPN2, ADAM15, NEK1, SNORA71E, BCAS3, TMED4,
GLMN, UBR7, C5orf22, MIR550A2, SNORD50B, CCDC43, ZNF606, FLVCR1, KCTD9, LGALS1, MIR92A1, PDCL, GBX2, ZNF699, LOC100507564, USP18, SEC61A2, RWDD3, LETMD1, GTF3C1, SLC9A8, ZNF621, TMEM106B, RAB1B, SLC35B1,
LIAT1, CFAP36, ANGPTL7, ZNF184, FAM174B, NBPF15, DEPDC5, MAP2K7, TMEM43, RUSC1, OSR1, SAAL1, MCRIP2, SPOUT1, SMG8, SARM1, PRKRIP1, RRM2, HSP90AB1, PSPH, MED24, CHMP4A, KCND3, SNORA64, PSME3IP1,
DLAT, MIR4516, ASF1A, ITGA7, ALDH16A1, SNF8, SLC39A3, DNAJC16, FAAP24, PCNA-AS1, JMJD8, USP40, SLC2A3, HSD11B1L, MRPS34, XRCC6, MIR4531, SNORA10, TRAPPC5, VPS33A, CDK5RAP3, SRGAP2, MRFAP1, ARV1, MAD2L1,
TMEM208, XRCC2, GLE1, H6PD, VPS26B, MGC72080, SNORD88C, RNF115, SNORA67, SPRED3, JTB, ZNF674, CATSPERD, CNOT10, MRS2, SNORD48, MIR675, LOC100288069, MAN2B2, ATF6B, ZNF329, TGDS, CYTOR, SNORD95, ZMYND12,
SIGMAR1, ZBTB37, TEDC2, LOC100134868, CCNDBP1, CIPC, RRN3, PIK3IP1, MIR2682, RINT1, RNU6ATAC, FITM1, DPY19L4, HSD17B4, LOC439994, MRPS24, NDUFB5, PIN1, UTP18, EIF4A2, BAG1, NIFK, ZSCAN22, SLC9A9, FAU,
CLN6, GK5, DHDDS, HDAC6, CTDNEP1, MIR4519, MRPL1, MIR4700, PLXNB3, FBXO21, HIF1AN, ALAD, MIR22HG, TERF2, DDX56, EIF1B, WDR13, COMMD4, TMEM50A, IL6, UBA52, ASPSCR1, SNORD35B, EOGT, ZFP36,
COMMD10, PMS2P3, CSF3, KIF24, ETFDH, FAM76A, NMRAL2P, GTF2H1, ORC2, IGHMBP2, LOC339874, ALKBH2, CHEK2, ELP2, CYB561D1, ZNF16, ATP5MC1, SCARNA27, KCNJ14, P3H4, PET117, CCDC163, ZNF786, SERPINE1, SLC35A4,
ANKZF1, HYAL2, GLA, VPS29, RBM34, TFIP11, HAS1, LSM10, CYP2J2, INO80E, ETHE1, CENPB, SF3B5, AACS, NKX3-1, LINC02915, HOOK2, METTL17, GADD45A, NFKBID, ANKLE2, LOC100506469, TIMMDC1, PKD1L1-AS1, NOL12,
ALKBH4, ARRDC2, CDKN2D, CAMK1, ORMDL2, ZIK1, HOMER3, ZNF585B, SAMD11, SNORA26, ZNF446, ZBTB33, PCGF1, TRMT2B, SNORA69, CFDP1, ALPK1, ZNF318, LIN37, CENPS-CORT, ZNF154, NUDT16, SLF1, TMEM126B, ERMARD,
SNX18, CORO2B, DISP1, NTPCR, TYW3, SPIN2B, NSMCE4A, SLC7A5P1, BLOC1S5, GTF3C5, PIR, CFAP52, NDUFS7, DIS3L2, NSUN6, CIBAR1-DT, MT1E, PIR-FIGF, MPV17, CHCHD4, ZCCHC3, ZNF430, ADAT2, SNORD55, PYCR1,
LOC344967, KIF7, SLC2A10, SLC40A1, C21orf91, RPAIN, TECR, TIMM8B, ACTB, AKR1A1, ZNF286A, EDEM2, PSMA4, MYO9B, TMX4, POLD3, SLC39A6, LMF1, COA4, TRIM65, ATP6V1G2, PCYOX1, CEP57, AIFM1, IFT54,
EEF1AKMT2, TRIM68, SNORD26, CCNB1, SIN3B, DNALI1, IRX3, NARF, TUBA1B, TMEM179B, GPR39, MTERF2, CDCA8, HIRIP3, TOR1B, TPM3, NT5C3B, DGKI, PLPPR2, MYL6B, PLK1, RIMOC1, NDUFAF5, MIR4691, POLD1,
CIBAR1, MBLAC2, SPAG8, CES2, CTU2, RNF103-CHMP3, LOC284950, C1GALT1C1, ZMAT5, H3-3B, EML3, TTC9, CNPY2, ITGB3BP, ADO, GFER, MCTS2, CCZ1, BUD23, MRPS25, SNORA44, HMGN2, MIB2, NLN, ZNHIT2,
BORCS8, BAP1, MAN2B1, PRUNE1, MRPS31, TMEM242, SLC36A1, SNORD33, GCDH, GCFC2, MIGA2, BTD, TMEM91, NOC4L, PPAN, FAM180A, PIGK, DOCK6, ATP11C, MIR4669, MAGEH1, SLC25A16, FBXL12, SNORA61, MOAP1,
STOML2, LYSMD3, MTFMT, LSM1, IER5L, CDIPT, GFM1, MYBBP1A, SLC49A4, ZNF287, NHERF2, H3-3A, ARHGEF1, ZNF169, SLC25A32, JUNB, LARP7, TICAM2, DNAJC17, RMC1, MBLAC1, FUOM, SOCS1, ATG9A, D2HGDH,
LINC00526, HNRNPK, HAUS1, CTC1, FIG4, DNAJC9, GPATCH4, ACTR6, MSL1, MTFR2, RANBP2, HNRNPUL1, SPC25, DPY19L3, RAD54L2, NIT2, NDUFAF1, SESN2, POLB, GAS1, KLF2, MAP3K11, CST6, LINC00319, AMMECR1L,
ENSA, BLID, H4C8, TTC16, CCP110, IGFBP5, EMC6, SELENOM, PTPN6, PGPEP1, SBDS, GDPGP1, CEP162, ZNF519, CFAP69, ACTA1, GNRHR2, CIB1, WDR83OS, GDF11, MAP1A, SIKE1, MED18, ZNF253, AK1,
CIRBP, DUT, AHSA1, TATDN3, REEP4, RFC4, ZNF830, PAQR7, KBTBD7, RFXANK, CASC2, ZFYVE19, FAM169A, KIF14, POP5, MYG1, PXYLP1, MIR644A, ABTB1, PIGC, EZH1, PPIL2, MCCC2, VPS9D1, SEMA6C,
SYF2, SMIM12, DHODH, FAHD2A, SLC67A2, USP30, TRMT6, TRIM61, SLC35B4, STK11IP, ZNF431, CCDC59, STBD1, TMEM119, LOC100129148, KHDC1, MIR4714, AFG2A, VPS16, PDHB, DHX29, ZNF669, THOC1, ROCK1P1, RTL8A,
GGA1, ATRIP, FRAS1, GNS, TIMM23, ZNF571, PARP14, PCCB, AHNAK2, SANBR, SLC25A30, C19orf53, CASP9, NUCLEOLIN, SNUPN, WASHC3, BLOC1S3, PNMA8A, NOL6, ZNF444, LRRC41, ZNF408, RTCB, KDM4D, PCNX4,
PGP, GPN2, MIR4759, LINC03124, NBR2, CDAN1, RCC1L, RBM23, FNDC5, HPS1, SCAND1, TMEM205, IDS, RAD50, FBXL2, IDH1, RETSAT, AXL, UBXN1, ACAT2, LOC644656, CNTD1, ECHS1, NNMT, MIR4449,
HRAS, ABCC5, HECTD3, BOK-AS1, SERPINF1, MIR486-1, SNORA70, DHX38, HNRNPH2, SLC66A1, PMS2CL, POLE3, H2BC4, NDUFAF8, NHP2, SNORD45A, PCOTH, ADHFE1, HSPA2, PRMT6, WDR91, GPX8, SNHG9, ATP5PB, TRPM4,
FAHD1, NRSN2, POLE2, SNORD30, ZMYM3, SPESP1, SLC25A5-AS1, ARMCX2, HASPIN, SVBP, STIP1, KRABD3, ZDBF2, WDR81, ICOSLG, IQGAP3, SLC22A23, LOC100130451, TSEN34, ST6GALNAC6, MAGI2, IFIT2, CPLANE1, ZNF616, MRPL39,
ZNF32, CBX3, MAP3K13, MIR1-2, PDCL3, ZC3HC1, MDN1, DMAC2, HIVEP3, DDIT4, LRR1, SERGEF, CHMP1A, TRMT10B, MIR3180-3, SLC30A6, NKAPD1, ZNF200, PRDM10, CEP78, FDX2, SDHD, DNAJC18, ZBED5, RAD9A,
PTGR1, DCAF15, IRF2BP1, MAVS, ITPA, IGFLR1, TBC1D13, ENTREP3, ZNF738, PGM1, MRPS12, TBC1D17, MGC45800, FZD5, SMYD2, USP21, TGFB1I1, ALKBH3, ZSWIM7, HBEGF, GSS, PQBP1, MOCOS, ZNF550, EMSY,
SDF2L1, TTLL12, LRRC27, SNORA60, SNORD42B, ZNF599, HARS1, ALPL, LAMTOR5, STX8, TIMM29, LOC400548, CNEP1R1, GPATCH11, PPAN-P2RY11, SMIM15, ACD, RAD9B, PILRB, UBL5, RPS16, NFU1, UNC119B, ZNHIT1, PIGU,
GSK3A, WDR35, HYAL3, SNORA58, RSPRY1, B2M, MLF2, SNORA18, TRPV2, TOMM40L, TOMM22, ZNF227, MED1, SAT1, SNORD110, CMC4, SNORD34, HTR2B, TRIM46, AP4E1, COG6, ANKRD37, ZNF584, DNA2, LOC642852,
CDK2, MTX1, FLJ37035, ULK3, DENND2B, ANKS3, BRAP, TP53, NTN4, FBXL8, SNORD72, SH3GLB1, TMEM256-PLSCR3, SGSH, CDT1, TOE1, RPL22L1, VAMP5, GADD45B, TEK, PPIF, KDM1B, PRXL2C, BMERB1, ZNF175,
LOC554206, SLC49A3, PHF1, QTRT1, LOC100507156, SEC61B, TAOK3, LBX2, CDC5L, EXOSC10, STRADA, PPP1R26, MYPOP, RPL34, MPST, TMSB4X, USF1, SDHAF4, MFSD2A, SMIM26, ZNF14, PSME3, LRRC28, TRIM5, NPR2,
ALG8, CARD8, LPCAT2, BACE1, TIGAR, WASHC2C, PRDM10-DT, MTREX, DYRK3, DDX51, PIDD1, LOC100507250, RBM15B, LOC730101, LINC01465, NEB, LAD1, LRP5L, WDR55, PAX3, SGO1, TTC28, FLOT2, MIR575, MYH7,
SURF1, RABGGTB, LOC646471, CUEDC2, POLRMT, KSR1, TM4SF1, CLCC1, MRPL4, GPHRB, FOXM1, MIR3146, MLLT11, OGG1, MMAB, ATPAF1, LOC100505715, UBR4, COPS9, CBS, PRICKLE3, MRPL54, SHKBP1, NFRKB, FAM110A,
CHST2, POP1, SNHG7, TM2D1, TASOR, ZNF799, PCDHGB5, HAUS8, RFK, TIMM17B, SKA3, WDTC1, NSUN4, RPL18, SNAPIN, SLU7, AKIP1, NOL9, WDR62, DPCD, OGFR, RBM22, N4BP2L1, RIC8A, ENOX2,
OTUD6B, CDR2, HELZ2, FOXD2, CCDC82, MED7, JAG2, ABHD10, EGR1, PTGES2, HNRNPH3, SYS1-DBNDD2, SETD4, SYT11, SUPT20H, ZNF585A, CEP72, MRPL43, ZBTB49, IFT81, ECE2, LRRC57, PCYT2, TSGA10, HMMR,
SIPA1, MRPL35, OTUB2, TRNP1, TEFM, ZKSCAN7, NLRP1, SLC4A4, PIGF, GGT7, CACNG1, PGD, CCDC138, TIMM22, ALKBH1, UQCRC2, LIN52, POLR2I, ZNF706, DUSP12, GCAT, HMOX1, SLC8B1, RTL6, MTA3,
LIG1, SNORA1, HEMK1, EME1, GRN, LOC220729, ATP6AP1, MIR4658, MFSD1, ZMAT2, TEX261, TPRG1L, PSIP1, UNC45B, CDCA3, MAPK7, RPS12, MCEE, SNHG12, MIR4284, ARMC2, HSPB1, MIR1908, SNORD105, CEP41,
PINK1, MEX3D, C18orf54, GPX1, MINDY1, LYSET, RPL7, NDUFA1, ZNF367, PGAM1, CEP55, LOC100507373, MIR497, TLCD3A, SECISBP2, SGF29, PIGZ, MIR22, SCAI, GMEB1, SNORD2, CCDC51, C21orf91-OT1, ZNF189, RPL26L1,
EME2, SOCS4, PLSCR3, CUZD1, SNORA70D, ZNF414, PRR14L, CRELD1, H2AC25, BUD13, EXOSC8, SNORA2B, PSTPIP2, SPAG7, MRPS27, PGBD1, PIGX, B4GALT4, SLC33A2, PIH1D2, NPDC1, PEX10, HAUS6, LOC728554, MMGT1,
PHF7, UBE2C, ACVRL1, NSL1, ING1, MIRLET7I, ATP13A1, GUF1, ODF2, OVCA2, ATP6V0E2, MRNIP, B4GALT7, ACTR10, MIR550B2, ZCCHC4, DNAAF8, SERTAD3, CBARP, PTCD1, ZNF821, NIF3L1, SIRT6, DNTTIP2, NTN3,
HEY1, SLC30A4, DRC4, EIF3G, LOC100288181, SURF2, PHB1, MAP3K10, ZNF418, HSPB2-C11orf52, APRT, RAN, FAM78A, ERCC4, CIRBP-AS1, GPN3, RPUSD1, SLC1A4, DYNLT4, PARD6A, NELFB, PAAF1, GRIA1, RXYLT1, FAIM,
DOK1, CHRNB1, KAT14, TVP23C, NCAPG, ACTR3B, MYBL2, FAM131A, PIN4, GARIN5A, TMEM147, DNTTIP1, GADD45GIP1, RPS27A, BCAM, USB1, TIGD7, STAG3, PMS2P1, BRMS1L, FAM50A, COMMD2, ZNF224, RPS10-NUDT3, TOR2A,
GET1, ZNF70, NKAP, ERCC2, ZKSCAN2, ACTG1, GTPBP4, EMC1, DYNC2H1, GTF3C4, ZNF37A, RBAK-RBAKDN, MRPL24, NOTCH2, FBXL6, ZNF542P, SAR1B, TM4SF4, ZNF34, ROM1, KRT10-AS1, TBC1D9B, HIGD2A, SHLD2, LY6S-AS1,
PASK, RNF166, ZNF140, C5orf52, NOP53, PRKAR2A, PCBD2, TCOF1, TDP2, DHRS12, ATP5ME, CACNB3, CCDC22, THBS3, STON2, MAN1B1, MAP4K1, PRCP, LOC100289511, BBS2, TRADD, SLC22A4, GPRIN1, POLR3C, YPEL3,
CCT6A2P, SS18L2, MFN1, EPRS1, POLA1, CRIPT, EFHC1, MRPS10, ZNF576, ACBD5, TARS2, OLFML3, ZNF213, TSPAN33, CCDC141, TMEM230, ZNF223, CBX8, CCDC146, INTS10, EIF3F, DDX19A, GATB, TAF6L, ZNF225,
RBL1, MIRLET7F2, CIDECP1, BBS5, TST, SNORA52, THAP7, KIN, CDCA7, RBSN, ATP5PD, KCTD13, POLR2G, LOC100130950, GAS2L1, RAD51L3-RFFL, L3HYPDH, DUS2, ANPEP, B3GNT1, LOC100130987, LOC728323, BMP4, CREM, LOC100128398,
VPS25, SEMA4C, TXNDC16, FPGT, ARHGAP4, NICOL1, PCIF1, TMEM177, DDX49, ATP1A2, MCAT, ZNF251, ZFYVE26, ZNF625, METRN, ZC3H8, CRIP1, MIR4695, POLR2C, S100A2, LARS2, LIMK1, URGCP, MRTO4, SNORD74,
NDUFV1, BAK1, CHMP6, COX15, BIRC5, PKIA, TRAPPC4, RING1, THAP8, SLC39A1, NUP43, PUS1, TCP11L2, STN1, MLLT6, ST20-MTHFS, ENTPD7, LURAP1, DCDC1, MIR324, POP4, TTC38, RGPD5, CITED2, NOP9,
ATG16L2, TBCC, ARMCX6, MPP4, EMC3, RBFA, IL32, ALG10B, SCAND2P, FLYWCH2, TUT1, APH1A, CLDN12, POMZP3, PTGDS, MIR4754, ZXDA, CPT2, WBP2, ANKAR, HSPA8, KBTBD6, WASHC5, CDK10, ERLIN2,
GINS3, HEMK2, HRC, GPATCH1, MRPL47, ABHD8, CRISPLD2, HPS5, TMEM98, H2BC12, INTS3, RPL10A, ZNF22, GEN1, CDC25C, PIGB, INTS15, GBA1LP, H4C12, YIF1B, COMMD7, ISL2, ZNF337, ELAC1, DHCR7,
RTL5, MIR4721, SNORD87, RFT1, SERAC1, GUSBP11, PAQR5, PIGT, TIRAP, TMA7, TMEM128, CEP97, CCDC15, TIMM10B, CCDC159, FCHO2, ZNF568, NPFF, AHCYL2, CASTOR1, SLN, SDHAF1, APEX1, PPDPF, SNORA50C,
BRD8, PCGF6, MYOM3, FKTN, MIEF2, MIR770, FBXL18, HUNK, ZNF440, ZNF407, FRA10AC1, DHRS4-AS1, GFOD3P, RAD51, ACOT8, PCBP1-AS1, MBD3, GRAMD4, PIAS3, IKBKB, KIAA0825, MBTPS2, NDUFV3, MOGS, RPL29,
CHCHD10, PGM2L1, PHF13, SNORA56, ZNF22-AS1, MBD4, POLL, CHRM1, RPL17, ATG13, FN3KRP, ZNF426, SNORD10, YPEL1, RNFT2, THEM6, TPPP3, RDH10, PAM16, USF2, USE1, MFAP5, SNORD52, KDELR1, ZNF282,
ABHD14A, PRICKLE4, PET100, SPATA7, TIGD2, MIR4530, SNORA22, RYR1, PTGES, NME2, UCHL1, MIR3687-1, FMR1-AS1, ZNF284, ACYP2, ASB8, HSDL2, OAZ3, LENG1, MTRF1, TARDBP, ADPRS, TAX1BP3, MTHFD2L, PCK2,
ATE1, MSH2, LRRIQ3, HUS1, DFFB, ZSWIM1, CBR1, KIAA1549L, RHBDD2, ATP5F1B, MOCS1, HCG25, ARHGDIA, PIGM, CEP192, PARS2, IER5, SF3B1, FANCF, DPY30, FLYWCH1, COPS7A, RMDN1, RPL19, THAP12,
MT2A, ANKRD24, DTYMK, DCAF1, RPLP2, LYPLA2, SLC46A3, IFI6, PTDSS1, MFSD12, PLAU, RAVER1, ARFIP2, SQSTM1, PMAIP1, SLC41A2, PFN4, VPS35L, CS, PDXP, RRP7A, HYOU1, GRK2, GPRASP3, ZNF143,
TMEM35B, MFAP1, EID2, FSTL3, SELENOW, HOXB4, XBP1, MRPS7, TTK, EIF5A2, TPT1, VPS45, CRYL1, SNORA36A, CNRIP1, JOSD2, COA3, DIS3, MTRNR2L4, NADK2, MIX23, PNP, WDR89, MIR663A, C1orf74,
LOC285074, FOS, ORMDL1, EXOSC5, PFAS, GYS1, TRMT44, SSBP1, TECPR1, PGAP6, UBTF, RAB13, NAGLU, TTC19, DGCR6L, THOP1, CNPPD1, LOC100130705, PTGR2, PLAG1, VIM, DBF4B, STT3A, REEP2, ZNF283,
IVD, RNASEH2A, LPGAT1, UFC1, ZNF429, ABRAXAS1, GIN1, IARS2, KLHL12, SPNS1, UCP2, ERMAP, PDPK1, PRXL2A, SLC26A6, LITAF, CCDC61, SNORD29, SNORD1C, STX5, CIP2A, CACTIN, CETN4P, SNORA14A, C19orf44,
ATP5F1D
